# response to iron ion

Organism: Danio rerio
Source: Gene Ontology annotations
Aspect: biological process
Evidence codes: IDA direct assay

Any process that results in a change in state or activity of a cell or an organism (in terms of movement, secretion, enzyme production, gene expression, etc.) as a result of an iron ion stimulus.

Genes annotated directly (2):
- slc11a2 (solute carrier family 11 member 2): acts upstream of or within, IDA PMID:18987288
- slc40a1 (solute carrier family 40 member 1): acts upstream of or within, IDA PMID:18987288

Identifier: GO:0010039
Synonyms: response to iron
Parent terms: is a response to metal ion
